Organism: Homo sapiens
Source: ChEA3 tissue library, other lower GI
Content: genes co-expressed with the factor in samples of this tissue

Co-expressed genes (300):
MON2, ZMYM2, MARCHF7, SP3, PPIP5K2, NHLRC2, SMAD4, ZNF638, BRWD1, SNX13, TASOR, MATR3, SF3B1, ZC3H11A, CHD1, RANBP2, TENT2, SMCHD1, VPS54, CPSF6, MED13, NCBP1, DMTF1, PDS5A, UBR3,
RNF138, UBA6, PTAR1, NUP58, USP33, XPO4, MIB1, PTPN4, TPP2, UBE3A, RGPD6, SPAG9, LTN1, MKLN1, ZNF780B, N4BP2L2, YTHDC2, RASA1, TRIM33, PPP6R3, PTBP2, ZNF644, BRWD3, DIS3, RICTOR,
RC3H1, PCF11, AQR, CAPN7, ZNF12, G3BP1, PHC3, XPO1, PCNX4, TMEM168, SENP6, ZFP62, ATR, GPBP1, STAG2, BRAF, HACE1, TOP2B, HECTD1, USP37, CHML, SNX14, ZDHHC21, MFN1, ATAD2B,
SCFD1, ALG10B, ATF2, RELCH, TBL1XR1, SMARCAD1, RBM26, DDX17, IPO11, DHX15, CAND1, ZNF655, PIK3C2A, LRP6, CASD1, ATF7IP, AKAP11, ACAP2, STAG1, DYRK1A, PCM1, ZNF736, CLOCK, TOPBP1, ICE2,
LNPEP, NAA25, MED23, NKTR, FUBP1, DZIP3, MBTD1, ZNF441, ZBTB44, RLIM, LATS1, TRPM7, TOGARAM1, UBR1, ZBTB41, ZZZ3, NUP160, PIK3C3, SOS1, ZNF33A, ZBTB11, TMEM106B, SPRED1, ZNF24, PDE7A,
RIF1, RBM12, MAP3K7, FBXL4, FBXO3, EPC2, ZNF594, TIA1, ARL5B, PRKD3, HECTD2, ZBTB37, ATM, SMC6, INTS6L, USP45, ARFGEF1, WAPL, RAB3GAP2, ITCH, TRAPPC8, SKIC3, CEP95, ANGEL2, TRAPPC11,
HNRNPLL, BCLAF1, WASHC4, WDR36, OGT, ZNF510, GEN1, ZFYVE16, CNOT6L, CEP120, PUS7L, RB1CC1, LEMD3, CCDC14, DCUN1D1, IQCB1, ZNF37BP, MAP4K3, MAP3K1, CEP192, CLK4, ZNF254, OTULIN, RC3H2, IREB2,
ARL5A, ZNF678, PUM2, CEP85L, UBE4A, FAN1, ZNF84, KANSL1L, NCKAP1, PJA2, DLG1, NUP54, PTCD3, MAP3K2, DNA2, RBM27, SPAST, ZNF451, DOP1A, MARCHF6, EPS15, TNKS2, TRIM23, RPRD1A, RBAK,
AFF4, COG3, PPM1A, TRIP11, RP11-536C10.3, THOC1, ZFX, SCAF11, ZYG11B, DCP2, APAF1, ZDHHC17, TET2, G2E3, NEDD1, ZNF75D, ZNF17, ZNF654, DICER1, SLC35A5, HAUS6, ZNF148, FBXO30, MPHOSPH9, MYSM1,
ZNF780A, CEP43, PAXBP1, RALGAPA1, AGPS, ZNF484, TMED8, CDK13, RBM12B, SMARCA5, PIGN, PPP4R3A, PCMTD1, BTBD1, WDR48, MEX3C, FHIP2A, PRMT3, MSH6, PTBP3, WWP1, CLASP2, FNTA, TAS2R19, KTN1,
WDR11, ZNF248, DGKH, SMAD5, PIAS2, DNAJB14, ZMYM1, CCNC, SCYL2, C9orf72, MTX3, VCPIP1, TAS2R14, CMTR2, LIN54, FANCM, SLC25A40, BMPR1A, PRDM5, RLF, MRPS30, UHRF2, TARBP1, HBP1, PLEKHA8,
CRBN, KLHL24, ZNF107, APPL1, NUFIP2, AGL, RCOR3, RASA2, NPEPPS, PAN3, FBXO38, ZNF224, CUL3, ATRX, TAS2R64P, VPS8, CSDE1, GPR180, ATXN7, MSL2, ADAM22, ZFP28, GUF1, ZNF354C, ZNF776

Transcription factor: ZNF207 (zinc finger protein 207)
